Organism: Homo sapiens
Source: ChEA3 tissue library, adipose
Content: genes co-expressed with the factor in samples of this tissue

Co-expressed genes (300):
PARD6B, KCNJ15, TNFRSF13C, CCR4, ZNF70, RP11-38O23.4, INTS6, KCNMB1, GDPGP1, TRIM72, SFI1, GPR157, PGBD4, PPIAL4G, ZNF652, GPATCH2, STK31, RAD54L2, CD3G, ZSWIM1, BTBD9, ZBTB20, CDC42SE1, LRRC37A, KCNJ3,
ZNF527, C16orf54, MS4A10, STRIP2, RIC3, ZNF333, SLC26A4, EMX2, PPIL6, DCLRE1C, MYO15A, CDKL1, MAFF, SYCP3, CACNA1A, SAMD12, ATXN7, RBM41, MIR9-1HG, LANCL3, SLC30A7, CD47, CNNM2, PCDHB1, MARVELD2,
RP4-569D19.5, ZNF66, MPZL3, SLC15A1, RAD51C, SHOX, TRIM38, RSRC1, MARVELD3, RIPPLY3, CTD-2062F14.2, CELF5, CPNE5, VRK3, ELAVL3, ZNF280B, ALG14, SLC60A2P1, MIA2, KAT7, GBP1P1, MMACHC, CYCSP35, RPGRIP1, AC091493.1,
FGF8, RNASEH2B, BCDIN3D, PPM1N, EFR3B, AFMID, CFAP157, SPATA17, SLX4IP, FGF18, SYT12, TIAL1, RP11-43P5.1, ZNF268, DPP6, ERCC4, GPR35, B3GAT2, ASAP1, SPATA4, PCSK6, LLNLF-187D8.1, CDH7, PAK3, SLITRK5,
SLC25A48, ZNF578, ZNF284, HNF1B, GPR85, CNKSR2, SHISA2, SDC3, TIMM50, DNMT3A, UBTFL9, RPS3AP46, ZNG1E, ZNF506, GJD2, RPS2P45, GRIN2A, FAM234B, BTBD7P1, WNT3, CELF4, ZNF546, RP11-628J14.1, ZNF100, PCNX2,
RP11-217O12.1, KCNMB4, HMGN1P14, RP11-473P24.2, PRKN, KIAA1210, FAM110D, SUZ12P1, MYO3B, NUDT6, CNR2, TTC39C, ZBTB8B, FANCD2, PRRT2, GRM3, RP11-93O17.2, MIR1915HG, ADNP, ARHGAP44, NTNG1, CD226, LRRC69, SCYL3, MIMS1,
TTLL5, EFCAB11, TRIM59, PCDHB9, PCDH17, METTL2A, ZNF836, RAD52, MS4A2, DPF3, RP11-334E6.2, TOX4, ZNF286B, SCUBE1, RP11-354K4.1, TBC1D7, STXBP4, HINFP, U2AF1L4, PTGIR, DCUN1D3, HACE1, SAG, STAG2, PIGX,
ZNF688, MYOG, RP11-350G24.2, STX3, SULT1A1, SRSF6, RP11-44M6.3, SENP2, WDR31, NMD3, PIGR, SERAC1, FAM76A, GINS4, EFNA5, CCNI2, LRRC4C, ACVR2B, ADRB1, HAUS5, ZNF414, RP11-480O10.2, SLC41A2, COA6, ASB15,
B4GALT1, ATP1B2, SRGAP2B, WDR36, PLEKHA3, ADD2, MOGAT3, SHROOM1, ANK3, MTHFD2P1, KXD1, NPFFR1, CPEB1, AC000367.1, PDZD8, ANKS1B, FMR1, VDAC1P8, NCALD, TNIP3, RBM23, TBR1, PIAS2, CEP41, HEPACAM,
HDAC9, TNFSF13B, FOXP2, BMPR1B, RP5-994D16.11, OSBPL6, PITX1, ZNF570, MYO9A, RPS6KA6, SYT14, ADH6, NHLRC2, SKIDA1, XKR4, ARL4A, MON1B, PDZD7, RUNX3, SNX22, SP110, PDGFA, MEMO1, PRRG3, CFAP107,
RND2, DR1, APOBEC3D, KIN, CTSLP2, FAM110B, HSPA1B, DNASE1, PXMP4, SRCIN1, NCAM1, CTD-2370N5.3, IFT88, FBXO21, RBM22P2, CTD-2369P2.10, RP11-15G8.1, SRGAP1, AC073055.2, ICA1L, MIXL1, CEP97, SUSD6, CDIN1, KCTD9P1,
NR6A1, TNRC6B, GABBR2, SLC14A1, BROX, MRPS23, RP1-34L19.1, KLLN, AICDA, SERPINB9, AP004289.2, CHST5, RP11-113I24.1, EGLN3, FBXO48, KB-1980E6.2, RP11-484L7.1, GJA1P1, RAB12, FAM74A4, ETFBKMT, SLC25A45, CCNB3P1, GEMIN6, RGS9

Transcription factor: PRDM1 (PR/SET domain 1)
